# Vacuolar Neuromyopathy

Organism: Rattus norvegicus
Source: Rat Genome Database disease ontology annotations
Evidence codes: ISO sequence orthology

Genes annotated directly (2):
- Dnajb6 (DnaJ heat shock protein family (Hsp40) member B6): ISO from ClinVar PMID:16199547
- Plin4 (perilipin 4): ISO from CTD; ISO from OMIM; ISO from ClinVar PMID:25741868

Identifier: DOID:9005244
Synonyms: MDRV; Muscular Dystrophy, Autosomal Dominant, With Rimmed Vacuoles
Parent terms: is a muscular dystrophy
